Disease: neurodegeneration with brain iron accumulation 6
Species: Mus musculus
Database: Rat Genome Database disease ontology annotations
Description: A neurodegeneration with brain iron accumulation that has material basis in autosomal recessive inheritance of mutation in the COASY gene on chromosome 17q21.2.
Identifier: DOID:0110740
Synonyms: COASY protein-associated neurodegeneration; CoPAN; NBIA6; Neurodegeneration with brain iron accumulation due to COASY mutation
Parent terms: is a autosomal recessive disease; is a neurodegeneration with brain iron accumulation
Evidence codes: IAGP association of genotype and phenotype; ISO sequence orthology

Genes annotated directly (1):
- Coasy (Coenzyme A synthase): IAGP from MouseDO; ISO from OMIM; ISO from ClinVar PMID:17576681
